Organism: Homo sapiens
Source: Enrichr library ARCHS4 Cell-lines
Set type: genes most highly and specifically expressed in a cell line or tissue across uniformly processed public RNA-seq samples
Resource: http://amp.pharm.mssm.edu/archs4

Genes (2395):
ABCB10P1 ABCB10P3 ABCB10P4 ABCF2P1 ABHD16A ABHD16B ABHD17AP1 ABO ACCS ACKR1 ACP5 ACRBP ACSBG2 ACSM1 ACSM3 ACTG1P21 ACTL8 ACTL9 ACTN2 ACTR3P2 ADAM18 ADAM1A ADAMTS10 ADAMTS14 ADAMTS3
ADCY7 ADGRB3 ADGRE2 ADGRG5 ADGRL3 ADH5P2 ADH5P4 ADM5 AFG3L2P1 AGER AGMO AGPAT4 AHSP AIF1 AIM2 AK3P3 AKNA AKR1C6P AKR1C7P AKR1C8 AKR1E2 ALAS2 ALDH1A2 ALDOAP1 ALDOAP2
ALG1L12P ALG1L6P ALKBH7 ALX3 ALX4 AMHR2 ANGPT1 ANGPTL6 ANK1 ANKDD1B ANKMY2 ANKRD20A17P ANKRD23 ANKRD26P3 ANKRD27 ANKRD33 ANKRD35 ANKRD55 ANP32B ANP32BP1 ANP32BP3 ANTXR2 ANXA2R APIP APLNR
APOBEC3B APOBEC3D APOBR APOC1 APOC1P1 APOE AQP10 ARHGAP15 ARHGAP25 ARHGAP4 ARHGAP6 ARHGAP9 ARHGDIB ARHGEF6 ARL2-SNX15 ARL4A ARPC4-TTLL3 ARV1 ASB12 ASCL2 ASH2L ASIC4 ASPNAT ATF7IP2 ATP23
ATP2A3 ATP5F1AP3 ATP5F1BP1 ATP5F1CP1 ATP5MC3 ATP5PBP2 ATP5PBP6 ATP6V0A2 ATP8B4 ATXN3L AZU1 B3GNT8 BAGE2 BANK1 BATF BATF2 BATF3 BCL2 BCL2L12P1 BCL6B BCLAF1P2 BIN2 BIRC7 BLMH BLVRB
BMP2K BMX BNIP3P11 BNIP3P15 BNIP3P17 BNIP3P29 BORCS7-ASMT BRD7P2 BRINP3 BST2 BTF3P10 BTF3P11 BTF3P13 BTF3P2 BTF3P4 BTF3P5 BTF3P7 BTF3P8 BTK BTN1A1 BTNL10P BTNL9 BZW2 C1DP1 C1DP5
C1QL3 C1QTNF3-AMACR C3AR1 C3orf86P C8G CA7 CA8 CACNA1I CADM2 CALR4P CAP1P2 CAPG CAPN11 CAPNS1P1 CAPZA3 CARD11 CARD16 CARD17P CARD18 CASP1P2 CASP5 CASS4 CATSPER1 CATSPER3 CATSPER4
CAVIN2 CBFA2T3 CBX3P1 CBX3P2 CBX3P9 CCDC102B CCDC116 CCDC154 CCDC169-SOHLH2 CCDC182 CCDC61 CCDC70 CCDC74A CCL24 CCL26 CCL27 CCND2 CCND3 CCNHP1 CCR7 CCRL2 CCT5P1 CCT5P2 CCT6P4 CD200R1
CD244 CD33 CD36 CD3D CD3E CD52 CD53 CD69 CD80 CDC14A CDC20P1 CDC45 CDCA7L CDCP2 CDH12 CDH12P2 CDH18 CDH9 CDK3 CEACAM18 CECR2 CEL CELA1 CELF2 CELF5
CEMP1 CES5A CETN4P CFAP161 CFAP210 CFAP47 CFAP58 CFAP99 CFH CFL1P2 CFL1P5 CHCHD2P2 CHCHD2P3 CHCHD2P6 CHCHD2P8 CHCHD2P9 CHCHD3P1 CHEK2P2 CHRM3 CHRNA10 CHST11 CHST2 CHTF18 CIAPIN1P CICP4
CIMAP1D CIR1P1 CISH CITED1 CIZ1 CLCA1 CLCN3P1 CLDN9 CLDND2 CLEC18A CLEC18B CLEC18C CLEC2B CLEC3B CLEC4D CLEC9A CLECL1 CLIC1 CLIC1P1 CLIC2 CLUHP10 CLUHP4 CLUHP5 CMBL CMPK2
CNN2P12 CNN2P9 COL15A1 COL1A2 COL23A1 COL6A4P2 COL6A5 COLEC11 COLGALT2 CORO7 COX11P1 COX4I1P1 COX5AP2 COX6A1P3 CPED1 CPLANE2 CPZ CR1L CRACR2A CRB2 CRISP2 CRISP3 CRLF2 CRPPA CRYBA4
CRYBB1 CSAG1 CSAG2 CSAG3 CSAG4 CSH2 CSMD1 CST7 CT45A1 CT45A10 CT45A11P CT45A2 CT45A8 CT45A9 CT55 CT83 CTAGE16P CTAGE3P CTAGE7P CTCFL CTNNA2 CTSC CXCL2 CXCL3 CXCR3
CYBB CYCSP1 CYCSP20 CYCSP51 CYP11B1 CYP26A1 CYP2D7 CYP2D8P CYP2F1 CYP2F2P CYP2T1P CYP4F29P CYTH4 CYTIP DACH1 DAP3P2 DBF4P1 DCAF4L1 DCAF4L2 DCAF8L1 DCAF8L2 DCST1 DCT DDX11L1 DDX11L10
DDX11L2 DDX53 DEF6 DEGS2 DENND10P1 DERL3 DES DFFBP1 DGKZP1 DHFRP1 DHH DHX40P1 DHX9P1 DIAPH1 DLK1 DLX4 DMBX1 DMRTC2 DNAAF3 DNAH12 DNAH8 DNAJC6 DNASE1L2 DNMT3B DOC2GP
DOCK11 DOCK8 DPEP2 DPP7 DPRXP2 DPY19L2P3 DPY19L2P4 DPY19L2P5 DRC8 DRD4 DRICH1 DRP2 DSCR4 DSCR8 DTNBP1 DUSP13B DUSP21 DUSP8P5 DUX4L37 DUX4L50 DUX4L51 DYNC1I2P1 DYNLT2 DYNLT5 DYSF
E2F3P1 E2F6P4 EBLN1 ECHDC3 EEF1A1P1 EEF1A1P10 EEF1A1P12 EEF1A1P14 EEF1A1P15 EEF1A1P16 EEF1A1P17 EEF1A1P19 EEF1A1P2 EEF1A1P20 EEF1A1P21 EEF1A1P22 EEF1A1P24 EEF1A1P25 EEF1A1P26 EEF1A1P27 EEF1A1P28 EEF1A1P29 EEF1A1P3 EEF1A1P30 EEF1A1P32
EEF1A1P33 EEF1A1P34 EEF1A1P36 EEF1A1P38 EEF1A1P4 EEF1A1P42 EEF1A1P7 EEF1A1P8 EEF1B2P1 EEF1B2P2 EEF1B2P6 EEF1DP4 EEF1GP2 EEF1GP3 EEF1GP4 EEF1GP5 EEF1GP7 EEF1GP8 EFHC2 EFL1P2 EGFL7 EI24P2 EI24P4 EIF2B3 EIF2S2P3
EIF3EP1 EIF4A1P1 EIF4A1P13 EIF4A1P4 EIF4A1P6 EIF4A1P7 EIF4A1P9 EIF4BP2 EIF4BP8 EIF4BP9 EIF4EP5 EIF5AP4 ELAPOR2 EMID1 EMP3 EMX1 EN1 ENO1P1 ENPP3 ENSAP2 ENTHD1 ENTPD3 EPB41L3 EPHB6 EPS15
EPSTI1 EPX ERCC2 ERICH2 ERICH6B ERMAP ERMN ESRRB ETV2 EVI2B EXOC3L2 EXOC5P1 EXOSC3P1 F2RL3 FAAHP1 FAF1 FAH FAHD2B FAHD2CP FAHD2P1 FAM117A FAM124B FAM133A FAM170B FAM178B
FAM182B FAM185BP FAM27B FAM27D1 FAM27E2 FAM27E3 FAM30B FAM30C FAM47DP FAM53A FAM81B FAM86B2 FAM86GP FAM89A FAM90A1 FAM9B FANCE FASTKD1 FASTKD4 FAUP1 FBXL13 FBXW9 FCER2 FCF1P2 FCGR1BP
FCGR1CP FCGR2A FCGR3B FCHO1 FCRLB FDXR FERMT3 FEV FFAR3 FGF14 FGF17 FGF22 FGF6 FH FHL3 FHOD1 FHP1 FKBP5 FLACC1 FMNL1 FMO7P FNDC11 FNDC5 FOXD4 FOXD4L1
FOXL2 FOXL2NB FRG1BP FRG1DP FRG1EP FRG1JP FRG1KP FRMPD2B FSCN1 FSCN1P1 FSTL5 FTH1P10 FTH1P11 FTH1P12 FTH1P15 FTH1P20 FTH1P21 FTH1P22 FTH1P23 FTH1P3 FTH1P4 FTH1P5 FTH1P8 FTLP1 FTLP2
FTLP3 FTLP8 FXYD4 FXYD5 FXYD7 GAB3 GABRA3 GABRG2 GABRG3 GAGE12F GAGE12G GAGE2A GAGE2E GAL3ST2 GALNT12 GALNT5 GALR3 GAPDHP21 GAPDHP23 GAPDHP28 GAPDHP32 GAPDHP40 GAPDHP44 GAPDHP58 GAPDHP62
GAPDHP64 GAPDHP65 GAPDHP66 GAPDHP68 GAPDHP69 GAPDHP70 GAPDHP73 GAPDHP74 GAPDHS GATA1 GATA2 GATA5 GBGT1 GBP5 GCAT GCK GCNA GDF2 GDPD4 GEMIN8P4 GFI1B GFY GGTA1P GGTLC2 GIPC3
GJD3 GLOD5 GLUD2 GLULP3 GLULP4 GLYATL1P1 GMFG GML GMPR GNA15 GNG3 GNG8 GNL3LP1 GNRHR2P1 GOLGA2P3Y GOLGA6L17P GOLGA6L3P GOLGA8CP GOLGA8EP GOLGA8F GOLGA8IP GOT2P3 GP9 GPAA1P1 GPR142
GPR146 GPR174 GPR183 GPR3 GPR55 GPR68 GPR78 GPSM3 GPX5 GRAMD4P8 GRAP2 GRIK1 GRIK5 GRIN2C GRIN2D GRK6P1 GTF2H4 GTF2IP14 GTF2IP5 GTF2IP9 GTSF1 GUCY2F GUSB GVINP1 GVINP2
GXYLT1P2 GYPA GYPB GYPC GYPE GZMM H2AZP3 H3P12 H3P16 H3P36 HAPLN2 HAPLN3 HAUS6P3 HBA1 HBA2 HBBP1 HBD HBE1 HBG1 HBG2 HBM HBQ1 HBZ HBZP1 HCG27
HCG4B HCG4P3 HCST HDAC7 HDAC9 HDC HDGFL1 HDGFP1 HEMGN HEPH HERC2P4 HESX1 HEYL HHEX HHLA2 HIC2 HJV HK1 HLA-DOB HLA-DRB8 HLA-J HMGA1 HMGA1P1 HMGA1P2 HMGA1P3
HMGA1P5 HMGA1P6 HMGA1P7 HMGB1P11 HMGB1P26 HMGB1P36 HMGB1P46 HMGB1P47 HMGB1P9 HMGB3P27 HMGN1P11 HMGN1P17 HMGN1P18 HMGN1P20 HMGN1P26 HMGN1P38 HMGN2P18 HMGN2P34 HMGN2P40 HMGN2P41 HMGN2P5 HMX3 HNRNPA1P1 HNRNPA1P10 HNRNPA1P11
HNRNPA1P12 HNRNPA1P13 HNRNPA1P15 HNRNPA1P16 HNRNPA1P2 HNRNPA1P20 HNRNPA1P21 HNRNPA1P22 HNRNPA1P23 HNRNPA1P25 HNRNPA1P27 HNRNPA1P28 HNRNPA1P30 HNRNPA1P32 HNRNPA1P34 HNRNPA1P35 HNRNPA1P36 HNRNPA1P38 HNRNPA1P39 HNRNPA1P4 HNRNPA1P41 HNRNPA1P42 HNRNPA1P43 HNRNPA1P44 HNRNPA1P45
HNRNPA1P46 HNRNPA1P47 HNRNPA1P49 HNRNPA1P5 HNRNPA1P50 HNRNPA1P51 HNRNPA1P52 HNRNPA1P53 HNRNPA1P55 HNRNPA1P56 HNRNPA1P57 HNRNPA1P59 HNRNPA1P6 HNRNPA1P60 HNRNPA1P64 HNRNPA1P65 HNRNPA1P66 HNRNPA1P69 HNRNPA1P7 HNRNPA1P70 HNRNPA1P71 HNRNPA1P72 HNRNPA1P74 HNRNPA1P9 HNRNPA3P1
HNRNPA3P10 HNRNPA3P12 HNRNPA3P13 HNRNPA3P15 HNRNPA3P16 HNRNPA3P3 HNRNPA3P4 HNRNPA3P5 HNRNPA3P6 HNRNPA3P8 HNRNPCL2 HNRNPCP1 HNRNPCP10 HNRNPCP2 HNRNPCP3 HNRNPCP4 HNRNPCP6 HNRNPCP7 HNRNPCP8 HNRNPCP9 HNRNPDLP2 HNRNPDP1 HNRNPH1P2 HNRNPKP2 HNRNPKP3
HNRNPLP2 HOMER2P1 HOMER2P2 HORMAD2 HOXB2 HOXB9 HPGD HPGDS HPSE2 HSD17B7P1 HSP90AB3P HSP90AB6P HSP90B3P HSPA1L HSPA8P11 HSPA8P14 HSPA8P16 HSPA8P18 HSPA8P20 HSPA8P5 HSPA8P6 HSPA8P7 HSPA8P8 HSPA8P9 HSPB1P2
HSPB3 HSPD1P1 HSPD1P3 HSPD1P5 HSPD1P7 HSPD1P9 HSPE1P9 HTATSF1P2 HTR1F HUS1B ICAM2 ICAM3 ICAM4 IFITM1 IFNL3P1 IGF1 IGHD IGHM IGHV1-24 IGHV3-33 IGHV3-35 IGHV3-38 IGHV3-43 IGHV3-73 IGHV4-34
IGHV4-39 IGHV7-40 IGHVII-44-2 IGHVIII-38-1 IGLL1 IGSF11 IKBKGP1 IKZF1 IL10RA IL15RA IL16 IL17REL IL18R1 IL18RAP IL2RB IL2RG IL3 IL33R IL36A IL9R ILF2P2 IMMTP1 IMPDH1P10 IMPG2 INAFM1
INKA1 INSRR INTS4P1 INTS6L IPPKP1 IQGAP2 IQSEC3 IQUB IRAG2 ISCA2P1 ISYNA1 ITGA2B ITGAM ITGB1BP2 ITM2A ITPKA JCHAIN JSRP1 KBTBD8 KCNC2 KCND1 KCNH2 KCNH4 KCNH5 KCNIP1
KCNIP2 KCNJ8 KCNK5 KCNQ4 KCNQ5 KCTD11 KCTD9P6 KEL KIF21B KIF2A KIF2C KISS1 KISS1R KIT KLF1 KLHDC7B KLHL32 KLK1 KLK13 KLRF1 KLRF2 KMT5A KMT5AP1 KRT18P27 KRT18P5
KRTAP5-11 KSR1 LANCL3 LAPTM4BP2 LAPTM5 LCNL1 LCP1 LCP2 LDHAP1 LDHBP2 LEFTY2 LEPR LGALS12 LGALS13 LGALS4 LHX3 LHX6 LIG1 LILRP1 LIMS3 LIN28A LINC00431 LMO2 LPAR5 LRIT3
LRRC39 LRRC4B LRRC56 LRRC7 LRRC70 LRRC74BNL LRRCC1 LRRK2 LRRTM1 LSM10 LSM2 LSM7 LTB LTK LVRN LYL1 LYN LYPLA1P3 MAD2L2 MADCAM1 MAFIP MAGEA1 MAGEA12 MAGEA2 MAGEA2B
MAGEA3 MAGEA6 MAGEA9B MAGEB1 MAGEB16 MAGEB17 MAGEB18 MAGEB2 MAGEC1 MAP3K4 MAPK15 MARCHF8 MATK MATN1 MATN4 MCEMP1 MDGA2 MEF2B MEF2C MEIOB MEIOSIN METTL5 MFSD2B MICALL2 MILR1
MIPEPP3 MKRN3 MKRN9P MLC1 MLLT10P1 MMP23B MORC1 MPZ MRAP2 MRC1 MRGPRX2 MROH4P MROH5 MRPL16 MRPL3P1 MRPL49P2 MRPS18AP1 MRPS21P3 MS4A15 MS4A3 MS4A4A MSH5-SAPCD1 MSNP1 MT4 MTATP6P2
MTCO1P1 MTCO1P15 MTCO1P18 MTCO1P2 MTCO1P22 MTCO1P40 MTCO1P42 MTCO1P53 MTCO2P12 MTCO2P2 MTCO3P13 MTCO3P22 MTCYBP14 MTCYBP18 MTFR2 MTHFD2P7 MTHFR MTMR8 MTND1P23 MTND2P13 MTND2P24 MTND2P38 MTND4LP5 MTND4P10 MTND4P16
MTND4P17 MTND4P26 MTND4P35 MTND5P10 MTRNR2L5 MUC4 MUSTN1 MYB MYBPC2 MYBPHL MYL4 MYLK2 MYO16 MYO18B MYO1F MYOT NAA11 NACA2 NACAP2 NACAP7 NAP1L4P3 NAP1L5 NAPSA NARF NASP
NBEAL2 NBPF21P NBPF4 NBPF5P NBPF6 NCKAP1L NCOR1P2 NCR3 NDUFB9P2 NDUFV1 NECAB1 NEFH NET1 NFATC2 NFE2 NFE2L3P1 NFYAP1 NGLY1 NHLRC4 NIBAN1 NIFKP6 NINJ2 NIPSNAP3A NIPSNAP3B NKG7
NKX1-1 NKX3-2 NLGN3 NLRP14 NLRP2 NLRP6 NME2P1 NMI NMNAT3 NMU NMUR1 NOC2LP2 NOP53 NOSTRIN NPAS1 NPIPA2 NPIPA8 NPIPB9 NPIPP1 NPL NPM1P10 NPM1P11 NPM1P12 NPM1P13 NPM1P18
NPM1P19 NPM1P2 NPM1P21 NPM1P22 NPM1P24 NPM1P25 NPM1P28 NPM1P30 NPM1P32 NPM1P33 NPM1P34 NPM1P35 NPM1P36 NPM1P37 NPM1P38 NPM1P39 NPM1P4 NPM1P41 NPM1P42 NPM1P46 NPM1P47 NPM1P48 NPM1P5 NPM1P50 NPM1P51
NPM1P6 NPM1P8 NPM1P9 NQO2 NRADDP NRDC NRGN NRL NRROS NSUN5P1 NT5C3AP1 NT5DC4 NT5M NTRK1 NTS NUCKS1P1 NUDT16L2P NUDT4B NUDT4P2 NUDT8 NUP133 NUP210 NUP214 NUPR2 NUS1P2
NUTM2A OCM ODAD1 OFCC1 OLFM5P OOSP1 OR10AC1 OR10AD1 OR10S1 OR2AT1P OR2AT2P OR2AT4 OR2B6 OR2L13 OR2L1P OR2L2 OR2L6P OR2R1P OR2T32P OR2T33 OR2T8 OR2W3 OR3A3 OR51B4 OR51B5
OR51K1P OR5P2 OR6C76 OR7E126P OR7E128P OR7E12P OR7E162P OR7E16P OR8A1 OR8G3 OR8G5 OR8G7P OR8Q1P OR8T1P OSBPL9 OTOP2 OXCT2 P2RX1 P2RX5 P2RX6 P2RY1 P2RY10 P2RY8 PA2G4P1 PA2G4P2
PA2G4P3 PABIR3 PABPC1P10 PABPC1P2 PABPC1P4 PABPC3 PABPC4L PABPN1L PACSIN1 PAEP PAICSP3 PAICSP4 PAICSP5 PANX3 PAOX PARP1P1 PARP4P2 PARP4P3 PASD1 PBX2P1 PCDH10 PCED1B PCNPP1 PCNPP3 PCP2
PCSK4 PDCD1 PDCL2 PDE4DIP PDIK1L PDLIM1P1 PES1P1 PFN1P11 PGDP1 PGK2 PGLYRP4 PGM5P4 PGR PHB1P1 PHB1P10 PHB1P21 PHB1P7 PHF19 PHOSPHO1 PI15 PI16 PI4KAP2 PICALM PIK3CG PIM1
PIM2 PIN1P1 PIP4K2A PIP4P2 PKD1P5 PKD1P6 PLA2G12AP1 PLAC1 PLCB2 PLCL1 PLEK PLEKHF1 PLEKHG4 PLPPR3 PMS2P10 PMS2P2 PMS2P4 PMS2P5 PMS2P7 PNMA6A PNMT PNPLA1 POF1B POLD1 POLD2
POLD2P1 POLR1H POLR2MP1 POLRMTP1 POM121B POTEB3 PPBP PPBPP2 PPIAP1 PPIAP11 PPIAP13 PPIAP14 PPIAP15 PPIAP19 PPIAP21 PPIAP23 PPIAP24 PPIAP25 PPIAP26 PPIAP28 PPIAP29 PPIAP30 PPIAP31 PPIAP32 PPIAP33
PPIAP6 PPIAP7 PPIH PPIL2 PPM1F PPP1R14A PPP1R14BP3 PPP1R16B PPP2R5A PPP4R3C PRAM1 PRAME PRDM9 PRDX1P1 PRDX2P4 PRELID1P4 PRF1 PRG2 PRKAR2B PRKCB PRKCQ PRKXP1 PROKR1 PRPF19P1 PRPS1L1
PRR22 PRR23A PRR25 PRR29 PRR35 PRRT1 PRSS2 PRSS21 PRSS57 PRTN3 PRX PSD PSD4 PSMA2P3 PSMA6P1 PSMB3P2 PSMC1P9 PSMD4P1 PSMG1 PSPHP1 PTBP1P PTGDR2 PTGDS PTGER3 PTGES3L
PTGES3L-AARSD1 PTGES3P1 PTGS1 PTH2 PTH2R PTK2B PTP4A2P1 PTP4A3 PTPN22 PTPN7 PTPRC PTPRCAP PTPRR PTPRVP PYCR2 R3HDM2P2 R3HDM4 RAB27A RAB28P5 RAB38 RAB41 RAB43P1 RAB4B-EGLN2 RAC1P2 RAC1P4
RAC1P5 RAC1P9 RAC2 RAD1P1 RAD54L RADIL RAET1K RANP1 RANP4 RAP1BP3 RARRES2P2 RASA4DP RASGRP2 RBM48P1 RBMXL2 RBMXP1 RBMXP2 RBMXP4 RCSD1 REEP6 RELL2 RENBP RERGL RETN RFESD
RFPL4B RGS14 RGS9BP RHAG RHEBL1 RHEBP1 RHOG RHOH RHOXF2 RILP RLN3 RMI2 RNASE1 RNASET2 RNPS1P1 RPL10AP3 RPL10AP5 RPL10AP6 RPL10L RPL10P1 RPL10P14 RPL10P3 RPL10P5 RPL11P5 RPL12P11
RPL12P12 RPL12P13 RPL12P15 RPL12P17 RPL12P19 RPL12P2 RPL12P21 RPL12P27 RPL12P32 RPL12P33 RPL12P37 RPL12P4 RPL12P40 RPL12P41 RPL12P42 RPL12P43 RPL12P6 RPL12P8 RPL13AP RPL13AP17 RPL13AP2 RPL13AP23 RPL13AP25 RPL13AP6 RPL13AP7
RPL13P RPL13P2 RPL13P6 RPL14P3 RPL14P5 RPL15P1 RPL15P18 RPL15P2 RPL15P21 RPL15P3 RPL17P1 RPL17P25 RPL17P3 RPL17P37 RPL17P41 RPL17P43 RPL17P51 RPL18AP16 RPL18AP3 RPL18AP8 RPL18P11 RPL18P13 RPL19P11 RPL19P13 RPL19P18
RPL19P20 RPL19P21 RPL21P1 RPL21P106 RPL21P107 RPL21P11 RPL21P111 RPL21P116 RPL21P119 RPL21P120 RPL21P127 RPL21P17 RPL21P18 RPL21P28 RPL21P41 RPL21P67 RPL21P71 RPL21P75 RPL22P11 RPL22P18 RPL22P19 RPL22P22 RPL23AP18 RPL23AP25 RPL23AP27
RPL23AP3 RPL23AP31 RPL23AP32 RPL23AP37 RPL23AP38 RPL23AP43 RPL23AP45 RPL23AP47 RPL23AP61 RPL23AP65 RPL23AP73 RPL23AP74 RPL23AP75 RPL23AP77 RPL23AP83 RPL23AP89 RPL23P10 RPL23P11 RPL23P2 RPL24P8 RPL26P19 RPL26P34 RPL26P37 RPL27AP RPL27AP5
RPL27AP8 RPL29P12 RPL29P2 RPL29P22 RPL29P24 RPL29P3 RPL29P30 RPL29P7 RPL30P12 RPL30P14 RPL30P15 RPL30P3 RPL30P4 RPL30P5 RPL31P1 RPL31P11 RPL31P35 RPL31P41 RPL31P49 RPL31P61 RPL31P63 RPL31P7 RPL32P1 RPL32P31 RPL34P18
RPL34P26 RPL34P27 RPL34P31 RPL34P33 RPL34P34 RPL35AP19 RPL35AP21 RPL35P1 RPL35P3 RPL35P4 RPL35P5 RPL35P8 RPL35P9 RPL36AP10 RPL36AP13 RPL36AP26 RPL36AP29 RPL36AP40 RPL36AP51 RPL36AP53 RPL36P16 RPL37AP1 RPL37AP8 RPL37P1 RPL37P15
RPL37P2 RPL37P23 RPL37P3 RPL38P3 RPL3P1 RPL3P10 RPL3P11 RPL3P12 RPL3P2 RPL3P3 RPL3P5 RPL3P7 RPL3P8 RPL3P9 RPL4P1 RPL4P2 RPL4P3 RPL4P4 RPL4P5 RPL5P1 RPL5P10 RPL5P11 RPL5P12 RPL5P14 RPL5P15
RPL5P17 RPL5P18 RPL5P20 RPL5P22 RPL5P23 RPL5P24 RPL5P25 RPL5P26 RPL5P28 RPL5P29 RPL5P3 RPL5P30 RPL5P31 RPL5P32 RPL5P33 RPL5P34 RPL5P35 RPL5P4 RPL5P5 RPL5P6 RPL5P7 RPL5P9 RPL6P2 RPL6P21 RPL6P25
RPL6P27 RPL6P29 RPL6P30 RPL6P7 RPL7AP10 RPL7AP11 RPL7AP14 RPL7AP25 RPL7AP26 RPL7AP30 RPL7AP31 RPL7AP33 RPL7AP38 RPL7AP4 RPL7AP57 RPL7AP58 RPL7AP6 RPL7AP60 RPL7AP66 RPL7AP69 RPL7AP7 RPL7AP71 RPL7AP73 RPL7AP8 RPL7P1
RPL7P10 RPL7P12 RPL7P13 RPL7P15 RPL7P16 RPL7P18 RPL7P20 RPL7P23 RPL7P24 RPL7P25 RPL7P27 RPL7P28 RPL7P3 RPL7P30 RPL7P31 RPL7P32 RPL7P33 RPL7P36 RPL7P37 RPL7P38 RPL7P42 RPL7P44 RPL7P45 RPL7P47 RPL7P48
RPL7P5 RPL7P50 RPL7P51 RPL7P52 RPL7P53 RPL7P58 RPL7P59 RPL7P6 RPL7P8 RPL7P9 RPL8P2 RPL9P18 RPL9P2 RPL9P25 RPL9P28 RPL9P3 RPL9P30 RPL9P31 RPL9P5 RPL9P7 RPLP0P11 RPLP0P6 RPLP0P7 RPLP2P1 RPP21
RPS10P14 RPS10P16 RPS10P2 RPS10P20 RPS10P21 RPS10P27 RPS10P28 RPS10P3 RPS10P5 RPS11P7 RPS12P18 RPS12P21 RPS12P23 RPS12P24 RPS12P26 RPS12P27 RPS12P31 RPS12P5 RPS13P2 RPS14P8 RPS15AP1 RPS15AP12 RPS15AP18 RPS15AP24 RPS15AP25
RPS15AP32 RPS15AP38 RPS15AP40 RPS15AP5 RPS15P5 RPS15P9 RPS16P8 RPS16P9 RPS17P13 RPS17P14 RPS17P2 RPS18 RPS18P1 RPS18P12 RPS18P13 RPS18P6 RPS18P9 RPS19P3 RPS20 RPS20P1 RPS20P14 RPS20P24 RPS20P25 RPS20P32 RPS20P4
RPS21P1 RPS21P4 RPS23P1 RPS23P2 RPS23P7 RPS24P1 RPS24P13 RPS24P18 RPS24P6 RPS24P7 RPS24P8 RPS26P11 RPS27AP1 RPS27AP3 RPS27P14 RPS27P20 RPS27P23 RPS27P25 RPS28P7 RPS2P1 RPS2P2 RPS2P24 RPS2P28 RPS2P32 RPS2P35
RPS2P39 RPS2P4 RPS2P48 RPS2P52 RPS2P55 RPS2P6 RPS2P7 RPS3AP12 RPS3AP22 RPS3AP24 RPS3AP25 RPS3AP26 RPS3AP29 RPS3AP32 RPS3AP4 RPS3AP40 RPS3AP41 RPS3AP43 RPS3AP44 RPS3AP47 RPS3AP49 RPS3AP5 RPS3AP50 RPS3AP6 RPS3P6
RPS3P7 RPS4XP1 RPS4XP10 RPS4XP11 RPS4XP13 RPS4XP15 RPS4XP18 RPS4XP19 RPS4XP2 RPS4XP20 RPS4XP21 RPS4XP23 RPS4XP3 RPS4XP4 RPS4XP6 RPS4XP7 RPS4XP8 RPS5P2 RPS5P3 RPS5P7 RPS6P16 RPS6P2 RPS6P20 RPS6P25 RPS7P1
RPS7P10 RPS7P11 RPS7P12 RPS7P13 RPS7P15 RPS7P4 RPS7P5 RPS7P6 RPS7P7 RPS7P8 RPS7P9 RPS8P10 RPS8P3 RPSA2 RPSAP1 RPSAP10 RPSAP11 RPSAP12 RPSAP13 RPSAP14 RPSAP15 RPSAP17 RPSAP18 RPSAP19 RPSAP2
RPSAP20 RPSAP21 RPSAP22 RPSAP23 RPSAP24 RPSAP25 RPSAP27 RPSAP28 RPSAP29 RPSAP3 RPSAP31 RPSAP32 RPSAP37 RPSAP39 RPSAP4 RPSAP40 RPSAP41 RPSAP42 RPSAP43 RPSAP44 RPSAP45 RPSAP46 RPSAP47 RPSAP49 RPSAP5
RPSAP50 RPSAP51 RPSAP54 RPSAP55 RPSAP57 RPSAP59 RPSAP61 RPSAP63 RPSAP66 RPSAP67 RPSAP69 RPSAP7 RPSAP76 RPSAP8 RPSAP9 RRH RRM2P3 RSAD2 RTN3P1 RUMY2 RUMY3 RUNX3 RUVBL2 RXFP1 RYR1
RYR2 SAGE1 SAMD5 SAMSN1 SAP25 SAPCD1 SAXO2 SBK3 SCARF1 SCG3 SCN2A SCN4A SCN7A SCN9A SCRT2 SCT SDF2L1 SDHDP6 SEC11B SELP SELPLG SEMA3E SEPHS1P1 SEPTIN5 SERBP1P1
SERBP1P3 SERBP1P5 SERBP1P6 SETP1 SETP14 SETP15 SETP17 SETP2 SETP20 SETP21 SETP22 SETP3 SETP4 SETP7 SETP8 SETP9 SETSIP SFPQP1 SGCZ SH2B3 SH2D2A SH2D3C SHD SIGLEC17P SIGLEC26P
SIGLEC6 SIGLEC8 SINHCAFP2 SIPA1 SIRAL2 SKP1P1 SLAMF1 SLAMF6 SLC10A4 SLC16A6P1 SLC17A7 SLC22A13 SLC22A4 SLC25A15P3 SLC25A15P4 SLC25A1P1 SLC25A1P5 SLC25A24P1 SLC25A24P2 SLC25A42 SLC25A52 SLC25A5P2 SLC25A5P3 SLC25A5P4 SLC25A5P5
SLC25A5P7 SLC25A5P8 SLC25A6P2 SLC25A6P4 SLC27A6 SLC29A2 SLC2A3P2 SLC35F3 SLC38A5 SLC38A8 SLC39A3 SLC43A1 SLC43A3 SLC44A4 SLC6A19 SLC7A5P1 SLC8A2 SLCO4C1 SLCO6A1 SLFN14 SLITRK1 SLITRK6 SLX1B SMAP2 SMARCA4
SMIM1 SMIM10 SMIM24 SMIM35 SMIM45 SMOC2 SMYD3 SNAP29 SNRPCP2 SNRPEP3 SNRPEP4 SNRPEP5 SNTA1 SNX18P13 SNX18P23 SOCS1 SOCS2 SOD1P3 SOHLH2 SORCS1 SOSTDC1 SP3P SPAG17 SPAG6 SPATA20P1
SPATA22 SPATA31A6 SPATA32 SPATA9 SPDYC SPDYE12 SPDYE17 SPDYE18 SPI1 SPIN2A SPMAP2L SPN SPRR2D SPTA1 SPTB SRP9P1 SRPK3 SSB SSBP3 SSBP4 SSU72L6 SSX4 SSX4B SSX6P ST13P10
ST13P11 ST13P15 ST13P19 ST13P3 ST3GAL1P1 ST6GALNAC1 ST8SIA6 STAB1 STAB2 STAC3 STAP1 STARD8 STAT5A STAT5B STEAP1B STIM1 STING1 STIP1P3 STK40 STMN1 STMN1P1 STMN3 STPG3 STX3 STXBP2
STXBP5 SUGT1P1 SULT4A1 SUPT20HL1 SUSD3 SUSD4 SYCE2 SYCP2 SYCP2L SYT10 SYT3 SYT5 TAC3 TAGLN2P1 TAL1 TAMALIN TAOK3 TARDBPP2 TAS1R1 TAS2R5 TAS2R60 TBC1D10C TBC1D3 TBC1D3D TBC1D3E
TBPL1 TBX1 TBX19 TBXA2R TCAF2P1 TCAM1P TCAP TCEA1 TCEA1P1 TCF15 TCF3P1 TCN1 TCP10L TCP1P1 TDH TDO2 TDRD5 TEC TEKT4 TERT TESC TET1P1 TEX11 TEX14BP TEX19
TEX22 TFR2 TGFB1 TGIF2LX THA1P THAP12P7 THEMIS2 TIE1 TIGD7 TKTL1 TLCD4-RWDD3 TLE6 TLNRD1 TLR5 TLX1 TM4SF19-DYNLT2B TMC6 TMC8 TMCC2 TMEM108 TMEM207 TMEM217 TMEM52 TMEM74B TMEM81
TMOD1 TMOD4 TMPRSS11F TMPRSS15 TMPRSS4 TMPRSS5 TNFRSF1B TNFRSF4 TNFRSF8 TNFSF8 TNIK TNNI3 TNXA TNXB TOMM20P2 TOMM20P4 TONSL TOP3BP1 TP53TG3 TP53TG3B TP53TG3C TP53TG3D TP53TG3E TP53TG3F TPI1P1
TPM3P2 TPM3P6 TPSAB1 TPSD1 TPST2 TPT1P11 TPT1P3 TPT1P4 TPT1P6 TPT1P7 TPT1P9 TPTE TPTEP1 TRAC TRBC1 TRBJ2-2P TRBV20-1 TRBV30 TRBV5-4 TRDC TRDN TREML1 TREX2 TRGV2 TRGV4
TRGV5P TRGV6 TRIB2 TRIM58 TRIM6 TRIM6-TRIM34 TRIM60P18 TRIM63 TRIM67 TRPA1 TRPV2 TRPV6 TSEN15 TSKS TSLP TSNARE1 TSPAN32 TSPOAP1 TSPYL5 TSSC2 TSSK1A TSSK6 TTC32 TTLL10 TTLL3
TTYH2 TUBA8 TUBAL3 TUBAP1 TUBAP2 TUBB TUBBP1 TUBBP2 TUBBP6 TUBBP8 TUBBP9 TUFMP1 TXK TXNDC2 TXNP4 TYROBP TYW1B UBA52P3 UBA52P7 UBA52P8 UBAC1 UBASH3A UBBP1 UBBP4 UBE2D3P1
UBE2FP3 UBE2L4 UBE2Q2P16 UBE2Q2P6 UBQLNL UBXN10 UCN UGT2A2 UNC13A UNC13D UNC5CL UNGP3 UQCRC2P1 UQCRH UQCRHP1 UQCRHP2 UQCRHP3 UROD USH1G USP20 USP32P3 USP51 VAV1 VCX3B VDAC1P11
VDAC1P3 VENTXP3 VENTXP5 VILL VMA22 VN1R108P VN1R81P VN1R84P VSIG4 VSTM4 VWA3B VWDE VWFP1 WASF4P WASH4P WASHC2EP WASHC2FP WBP1LP2 WDR88 WIPF3 WSCD2 WT1 XAGE3 XIRP2 XK
XKR3 XRCC6P3 XRCC6P4 XRCC6P5 XYLT1 YBX1P1 YBX1P10 YBX1P2 YBX1P3 YBX1P6 YBX1P9 YBX3P1 YDJC YWHAZP4 ZAR1 ZBED10P ZDHHC14 ZDHHC19 ZFP69 ZFP92 ZGLP1 ZKSCAN8P1 ZNF137P ZNF175 ZNF257
ZNF280A ZNF467 ZNF524 ZNF572 ZNF595 ZNF602P ZNF679 ZNF681 ZNF683 ZNF706 ZNF723 ZNF726 ZNF74 ZNF815P ZNF816-ZNF321P ZNF833P ZNF890P ZNF98 ZNRF2P1 ZNRF2P2

Gene list: KG1
